Organism: Homo sapiens
Source: Harmonizome dataset ENCODE Transcription Factor Targets (part 4 of 4)
Set type: transcription factor
Association: target gene-transcription factor associations by binding of transcription factor near transcription start site of gene
Measurement: transcription factor DNA-binding by ChIP-seq

Genes, continued:
MIR4658, MIR4659A, MIR4659B, MIR4663, MIR4664, MIR4665, MIR4666A, MIR4668, MIR4670, MIR4674, MIR4676, MIR4678, MIR4679-1, MIR4679-2, MIR4683, MIR4684, MIR4687, MIR4690, MIR4692, MIR4695, MIR4701, MIR4703, MIR4705, MIR4706, MIR4707,
MIR4708, MIR4710, MIR4712, MIR4713, MIR4714, MIR4715, MIR4716, MIR4717, MIR4718, MIR4719, MIR4721, MIR4722, MIR4724, MIR4725, MIR4726, MIR4727, MIR4729, MIR4732, MIR4733, MIR4734, MIR4736, MIR4738, MIR4739, MIR4740, MIR4741,
MIR4748, MIR4749, MIR4753, MIR4754, MIR4756, MIR4757, MIR4759, MIR4761, MIR4766, MIR4767, MIR4769, MIR4774, MIR4781, MIR4783, MIR4784, MIR4785, MIR4787, MIR4791, MIR4792, MIR4795, MIR4801, MIR4802, MIR483, MIR484, MIR486-1,
MIR487B, MIR489, MIR491, MIR495, MIR496, MIR499A, MIR499B, MIR500A, MIR500B, MIR501, MIR503, MIR504, MIR514A1, MIR516B2, MIR526A2, MIR539, MIR541, MIR542, MIR543, MIR548AD, MIR548F1, MIR548I4, MIR548K, MIR548N, MIR548T,
MIR548Z, MIR549A, MIR550A1, MIR550B1, MIR557, MIR558, MIR563, MIR564, MIR567, MIR569, MIR570, MIR573, MIR574, MIR577, MIR583, MIR589, MIR591, MIR593, MIR598, MIR599, MIR600HG, MIR601, MIR611, MIR612, MIR617,
MIR618, MIR623, MIR624, MIR626, MIR628, MIR629, MIR630, MIR631, MIR632, MIR635, MIR636, MIR638, MIR639, MIR641, MIR645, MIR647, MIR648, MIR653, MIR658, MIR659, MIR660, MIR661, MIR663A, MIR663B, MIR664A,
MIR665, MIR670, MIR671, MIR675, MIR7-1, MIR7-2, MIR7-3, MIR7-3HG, MIR718, MIR758, MIR759, MIR760, MIR762, MIR764, MIR767, MIR769, MIR802, MIR875, MIR877, MIR889, MIR9-1, MIR9-2, MIR9-2HG, MIR9-3, MIR922,
MIR92A1, MIR92A2, MIR92B, MIR933, MIR935, MIR937, MIR940, MIR942, MIR96, MIR99A, MIR99B, MIRLET7A2, MIRLET7BHG, MIRLET7C, MIRLET7F2, MIRLET7I, MIS12, MIS18A, MIS18BP1, MISO1, MITD1, MITF, MIX23, MKI67, MKKS,
MKLN1, MKNK1, MKNK2, MKRN1, MKRN2, MKRN3, MKRN7P, MKS1, MKX, MLC1, MLEC, MLF1, MLF2, MLH1, MLH3, MLKL, MLLT1, MLLT10, MLLT10P1, MLLT11, MLLT3, MLLT6, MLNR, MLPH, MLST8,
MLX, MLXIP, MLXIPL, MLYCD, MMAA, MMAB, MMACHC, MMADHC, MMD, MME, MMGT1, MMP11, MMP12, MMP13, MMP14, MMP15, MMP16, MMP17, MMP19, MMP2, MMP24, MMP25, MMP26, MMP3, MMP9,
MMRN2, MMS19, MMS22L, MMUT, MN1, MNAT1, MND1, MNS1, MNT, MNX1, MOAP1, MOB1A, MOB1B, MOB2, MOB3A, MOB3B, MOB3C, MOB4, MOCOS, MOCS2, MOCS3, MOGAT1, MOGS, MOK, MON1A,
MON1B, MON2, MORC2, MORC3, MORC4, MORF4L1, MORF4L2, MORN1, MORN2, MORN4, MORN5, MOS, MOSMO, MOSPD1, MOSPD2, MOSPD3, MOV10, MOXD1, MPC1, MPC2, MPDU1, MPG, MPHOSPH10, MPHOSPH6, MPHOSPH8,
MPI, MPLKIP, MPND, MPO, MPP1, MPP2, MPP3, MPP7, MPPE1, MPPED1, MPPED2, MPRIP, MPST, MPV17, MPV17L2, MPZL1, MPZL2, MPZL3, MR1, MRAP, MRAP2, MRAS, MRC2, MRE11, MREG,
MRFAP1, MRFAP1L1, MRGBP, MRGPRF, MRGPRX1, MRGPRX2, MRI1, MRM1, MRM2, MRNIP, MRO, MROH6, MROH7, MROH7-TTC4, MROH8, MRPL1, MRPL10, MRPL11, MRPL12, MRPL13, MRPL14, MRPL15, MRPL16, MRPL17, MRPL18,
MRPL19, MRPL2, MRPL20, MRPL21, MRPL22, MRPL23, MRPL23-AS1, MRPL24, MRPL27, MRPL28, MRPL3, MRPL30, MRPL32, MRPL33, MRPL34, MRPL35, MRPL36, MRPL37, MRPL38, MRPL39, MRPL4, MRPL40, MRPL41, MRPL42, MRPL43,
MRPL44, MRPL45, MRPL45P2, MRPL46, MRPL47, MRPL48, MRPL49, MRPL50, MRPL51, MRPL52, MRPL53, MRPL54, MRPL55, MRPL57, MRPL58, MRPL9, MRPS10, MRPS11, MRPS12, MRPS14, MRPS15, MRPS16, MRPS17, MRPS18A, MRPS18C,
MRPS2, MRPS21, MRPS22, MRPS23, MRPS24, MRPS25, MRPS26, MRPS27, MRPS28, MRPS30, MRPS31, MRPS33, MRPS34, MRPS35, MRPS5, MRPS6, MRPS7, MRPS9, MRRF, MRS2, MRTFA, MRTFB, MRTO4, MS4A4A, MSANTD2,
MSANTD3, MSANTD4, MSC, MSH2, MSH3, MSH4, MSH6, MSI1, MSI2, MSL1, MSL2, MSL3, MSL3B, MSLNL, MSMB, MSMO1, MSMP, MSN, MSRA, MSRB1, MSRB2, MSRB3, MSS51, MST1, MST1P2,
MST1R, MSTO1, MSTO2P, MSX1, MSX2, MSX2P1, MT1B, MT1DP, MT1E, MT1F, MT1G, MT1H, MT1IP, MT1L, MT1X, MT2A, MTA1, MTA2, MTA3, MTAP, MTARC1, MTARC2, MTBP, MTCH1, MTCH2,
MTCL1, MTCP1, MTDH, MTERF1, MTERF2, MTERF3, MTERF4, MTF1, MTF2, MTFMT, MTFP1, MTFR1, MTFR1L, MTFR2, MTG1, MTG2, MTHFD1, MTHFD1L, MTHFD2, MTHFD2L, MTHFR, MTHFS, MTHFSD, MTIF2, MTIF3,
MTM1, MTMR1, MTMR10, MTMR11, MTMR12, MTMR14, MTMR2, MTMR3, MTMR4, MTMR6, MTMR7, MTMR8, MTMR9, MTMR9LP, MTNAP1, MTNR1A, MTNR1B, MTO1, MTOR, MTPAP, MTPN, MTR, MTRES1, MTRF1, MTRF1L,
MTRFR, MTRNR2L1, MTRNR2L10, MTRNR2L3, MTRNR2L4, MTRNR2L6, MTRR, MTSS1, MTSS2, MTTP, MTURN, MTUS1, MTVR2, MTX1, MTX2, MTX3, MUC1, MUC12, MUC4, MUCL3, MUL1, MUM1, MUS81, MUTYH, MVB12A,
MVD, MVK, MVP, MX1, MX2, MXD1, MXD3, MXD4, MXI1, MXRA5, MXRA7, MXRA8, MYADM, MYADML, MYB, MYBBP1A, MYBL1, MYBL2, MYBPC1, MYBPC2, MYBPH, MYBPHL, MYC, MYCBP, MYCBP2,
MYCBPAP, MYCL, MYCN, MYCNOS, MYD88, MYDGF, MYEF2, MYEOV, MYG1, MYH10, MYH11, MYH16, MYH7, MYH7B, MYH9, MYL11, MYL12A, MYL12B, MYL3, MYL4, MYL5, MYL6, MYL6B, MYL9, MYLIP,
MYLK, MYLK-AS1, MYLK3, MYNN, MYO10, MYO16, MYO18A, MYO18B, MYO19, MYO1B, MYO1C, MYO1D, MYO1E, MYO5A, MYO5B, MYO5C, MYO6, MYO7A, MYO9A, MYO9B, MYOCD, MYOD1, MYOF, MYOG, MYOM3,
MYORG, MYOZ3, MYPN, MYPOP, MYRF, MYRF-AS1, MYRIP, MYSM1, MYZAP, MZF1, MZT1, MZT2A, MZT2B, N4BP1, N4BP2, N4BP2L1, N4BP2L2, N4BP3, NAA10, NAA15, NAA16, NAA20, NAA25, NAA30, NAA35,
NAA38, NAA40, NAA50, NAA60, NAA80, NAAA, NAALAD2, NAALADL2, NAB1, NAB2, NABP1, NABP2, NACA, NACA4P, NACAD, NACC1, NACC2, NADK, NADK2, NADSYN1, NAE1, NAF1, NAGA, NAGK, NAGLU,
NAGPA, NAGS, NAIF1, NALF1, NALF2, NAMPT, NANOG, NANOS1, NANP, NANS, NAP1L1, NAP1L2, NAP1L3, NAP1L4, NAP1L5, NAP1L6P, NAPA, NAPB, NAPEPLD, NAPG, NAPRT, NARF, NARS1, NARS2, NASP,
NAT10, NAT14, NAT16, NAT8B, NAT9, NATD1, NAV1, NAXD, NAXE, NBAS, NBEA, NBEAL1, NBEAL2, NBN, NBPF1, NBPF10, NBPF11, NBPF15, NBPF3, NBR1, NBR2, NCALD, NCAM1, NCAM2, NCAN,
NCAPD2, NCAPD3, NCAPG, NCAPG2, NCAPH, NCAPH2, NCBP1, NCBP2, NCBP3, NCCRP1, NCDN, NCEH1, NCF2, NCK1, NCK2, NCKAP1, NCKAP1L, NCKAP5L, NCKIPSD, NCLN, NCMAP, NCOA2, NCOA3, NCOA4, NCOA5,
NCOA6, NCOA7, NCOR1, NCOR2, NCR1, NCR3LG1, NCS1, NCSTN, NDC1, NDC80, NDE1, NDEL1, NDFIP1, NDFIP2, NDN, NDNF, NDOR1, NDRG1, NDRG2, NDRG3, NDRG4, NDST1, NDST2, NDUFA1, NDUFA10,
NDUFA11, NDUFA12, NDUFA13, NDUFA2, NDUFA3, NDUFA5, NDUFA6, NDUFA7, NDUFA8, NDUFA9, NDUFAB1, NDUFAF1, NDUFAF2, NDUFAF3, NDUFAF4, NDUFAF5, NDUFAF6, NDUFAF7, NDUFAF8, NDUFB1, NDUFB10, NDUFB11, NDUFB2, NDUFB3, NDUFB4,
NDUFB5, NDUFB6, NDUFB7, NDUFB8, NDUFB9, NDUFC1, NDUFC2, NDUFC2-KCTD14, NDUFS1, NDUFS2, NDUFS3, NDUFS4, NDUFS5, NDUFS6, NDUFS7, NDUFS8, NDUFV1, NDUFV2, NDUFV3, NEAT1, NEBL, NECAB1, NECAB2, NECAB3, NECAP1,
NECAP2, NEDD1, NEDD4, NEDD4L, NEDD8, NEDD8-MDP1, NEFH, NEFL, NEFM, NEGR1, NEIL1, NEIL2, NEIL3, NEK1, NEK10, NEK11, NEK2, NEK3, NEK4, NEK5, NEK7, NEK8, NEK9, NELFA, NELFB,
NELFCD, NELL1, NEMF, NENF, NEO1, NES, NET1, NETO1, NETO2, NEU1, NEU3, NEU4, NEURL1, NEURL1B, NEURL2, NEURL3, NEURL4, NEUROD1, NEUROD2, NEUROD4, NEUROG2, NEUROG3, NEXMIF, NEXN, NF1,
NF2, NFASC, NFAT5, NFATC2, NFATC2IP, NFATC3, NFATC4, NFE2, NFE2L1, NFE2L2, NFE2L3, NFIA, NFIB, NFIC, NFIL3, NFIX, NFKB1, NFKB2, NFKBIA, NFKBIB, NFKBID, NFKBIE, NFKBIL1, NFKBIZ, NFRKB,
NFS1, NFU1, NFX1, NFXL1, NFYA, NFYB, NFYC, NGB, NGDN, NGF, NGFR, NGLY1, NGRN, NHEG1, NHEJ1, NHLH1, NHLH2, NHLRC1, NHLRC2, NHLRC3, NHLRC4, NHP2, NHS, NHSL1, NHSL1-AS1,
NHSL3, NIBAN1, NIBAN2, NICN1, NICOL1, NID1, NID2, NIF3L1, NIFK, NIM1K, NIN, NINJ1, NINJ2, NINL, NIP7, NIPA1, NIPA2, NIPAL1, NIPAL2, NIPAL3, NIPAL4, NIPBL, NIPSNAP1, NIPSNAP2, NIPSNAP3A,
NIPSNAP3B, NISCH, NIT1, NIT2, NKAIN1, NKAIN2, NKAIN3, NKAIN4, NKAP, NKAPD1, NKAPP1, NKD2, NKIRAS1, NKIRAS2, NKPD1, NKRF, NKTR, NKX1-2, NKX2-1, NKX2-2, NKX2-6, NKX2-8, NKX3-1, NKX3-2, NKX6-1,
NKX6-3, NLE1, NLGN1, NLGN3, NLGN4X, NLGN4Y, NLK, NLN, NLRC5, NLRP14, NLRX1, NMB, NMBR, NMD3, NME1, NME1-NME2, NME2, NME3, NME4, NME5, NME6, NME7, NME9, NMI, NMNAT1,
NMNAT2, NMNAT3, NMRAL1, NMRAL2P, NMRK1, NMRK2, NMS, NMT1, NMT2, NMU, NMUR2, NNAT, NNMT, NNT, NOA1, NOB1, NOBOX, NOC2L, NOC3L, NOC4L, NOCT, NOD1, NODAL, NOG, NOL10,
NOL11, NOL12, NOL3, NOL4, NOL4L, NOL6, NOL7, NOL8, NOL9, NOLC1, NOM1, NOMO1, NONO, NOP10, NOP14, NOP14-AS1, NOP16, NOP2, NOP53, NOP56, NOP58, NOP9, NOPCHAP1, NOS1, NOS1AP,
NOS3, NOSIP, NOTCH1, NOTCH2NLA, NOTCH3, NOTUM, NOVA1, NOVA2, NOX3, NOXA1, NOXO1, NOXRED1, NPAS1, NPAS2, NPAS3, NPAS4, NPAT, NPB, NPBWR1, NPC1, NPC2, NPDC1, NPEPPS, NPFF, NPFFR1,
NPHP1, NPHP3, NPHP3-ACAD11, NPHP3-AS1, NPHP4, NPL, NPLOC4, NPM1, NPM2, NPM3, NPNT, NPPA-AS1, NPPB, NPPC, NPR1, NPR3, NPRL2, NPRL3, NPTN, NPTX1, NPTX2, NPTXR, NPY1R, NPY2R, NPY4R,
NPY5R, NQO1, NQO2, NR1D1, NR1D2, NR1H2, NR1H3, NR1H4, NR1I3, NR2C1, NR2C2, NR2C2AP, NR2E1, NR2F1, NR2F2, NR2F6, NR3C2, NR4A1, NR4A2, NR4A3, NR5A2, NR6A1, NRAD1, NRADDP, NRARP,
NRAS, NRBF2, NRBP1, NRBP2, NRCAM, NRDC, NRDE2, NRF1, NRG1, NRG2, NRG3, NRG4, NRGN, NRIP1, NRIP2, NRIP3, NRK, NRL, NRM, NRN1, NRN1L, NRP1, NRP2, NRROS, NRSN1,
NRSN2, NRXN1, NRXN2, NSA2, NSD1, NSDHL, NSFL1C, NSG1, NSG2, NSL1, NSMAF, NSMCE1, NSMCE2, NSMCE3, NSMCE4A, NSMF, NSRP1, NSUN2, NSUN3, NSUN4, NSUN5, NSUN6, NSUN7, NT5C, NT5C1A,
NT5C1B, NT5C1B-RDH14, NT5C2, NT5C3A, NT5C3B, NT5DC1, NT5DC2, NT5DC3, NT5E, NT5M, NTAN1, NTF3, NTF4, NTHL1, NTMT1, NTN3, NTN4, NTN5, NTNG1, NTNG2, NTPCR, NTRK1, NTRK2, NTRK3, NTSR1,
NUAK1, NUAK2, NUB1, NUBP1, NUBP2, NUBPL, NUCB1, NUCB2, NUCKS1, NUCLEOLIN, NUDC, NUDCD1, NUDCD2, NUDCD3, NUDT1, NUDT11, NUDT12, NUDT13, NUDT14, NUDT15, NUDT16, NUDT16L1, NUDT16L2P, NUDT17, NUDT18,
NUDT19, NUDT2, NUDT21, NUDT22, NUDT3, NUDT4, NUDT4B, NUDT5, NUDT6, NUDT7, NUDT8, NUDT9, NUF2, NUFIP1, NUFIP2, NUMA1, NUMB, NUMBL, NUP107, NUP133, NUP153, NUP155, NUP160, NUP188, NUP205,
NUP210, NUP214, NUP35, NUP37, NUP42, NUP43, NUP50, NUP54, NUP58, NUP62, NUP62CL, NUP85, NUP88, NUP93, NUP98, NUPR1, NUS1, NUSAP1, NUTF2, NVL, NWD2, NXF1, NXF5, NXN, NXNL1,
NXNL2, NXPE1, NXPE3, NXPH1, NXPH2, NXPH3, NXPH4, NXT1, NXT2, NYAP1, NYAP2, NYNRIN, OAF, OARD1, OAS1, OAS2, OAS3, OASL, OAT, OAZ1, OAZ2, OAZ3, OBP2B, OBSL1, OC90,
OCA2, OCEL1, OCIAD1, OCIAD2, OCLN, OCRL, OCSTAMP, ODAD1, ODAD2, ODAD3, ODC1, ODF1, ODF2, ODF2L, ODF4, ODR4, OFD1, OGA, OGDH, OGDHL, OGFOD1, OGFOD2, OGFOD3, OGFR, OGG1,
OGN, OGT, OIP5, OIP5-AS1, OLA1, OLFM1, OLFM2, OLFM3, OLFML2A, OLFML2B, OLFML3, OLIG2, OLIG3, OLMALINC, OLR1, OMA1, ONECUT1, ONECUT2, OOEP, OOSP2, OPA1, OPA3, OPALIN, OPCML, OPHN1,
OPLAH, OPN1SW, OPN3, OPN4, OPN5, OPRL1, OPRM1, OPTC, OPTN, OR10A3, OR10A4, OR10A5, OR10G2, OR10G3, OR10G4, OR10G9, OR10H2, OR10Q1, OR10V2P, OR10X1, OR10Z1, OR11H4, OR12D2, OR13C3, OR13C4,
OR14I1, OR1C1, OR1E1, OR1E2, OR1F1, OR1G1, OR1J4, OR1L8, OR1M1, OR1N2, OR1Q1, OR2A14, OR2A2, OR2A25, OR2A5, OR2AG1, OR2AT4, OR2B2, OR2D3, OR2F1, OR2F2, OR2K2, OR2M5, OR2T1, OR2T6,
OR2W5, OR4A16, OR4C3, OR4C45, OR4C6, OR4D1, OR4D10, OR4D11, OR4D5, OR4D6, OR4F13P, OR4F15, OR4F6, OR4K5, OR4M1, OR4M2, OR4Q3, OR51A7, OR51B5, OR51E1, OR51F1, OR51F2, OR51I1, OR51I2, OR51T1,
OR52A1, OR52A5, OR52D1, OR52E8, OR52H1, OR52I2, OR52K2, OR52M1, OR52N2, OR52N4, OR52R1, OR56A1, OR56A3, OR5A1, OR5AU1, OR5J2, OR5P3, OR5T2, OR6A2, OR6B1, OR6C65, OR6C74, OR6F1, OR6K6, OR6M1,
OR7D2, OR7G1, OR8B8, OR8G5, OR9A2, OR9A4, OR9G1, OR9G9, ORAI1, ORAI2, ORAI3, ORC1, ORC2, ORC3, ORC4, ORC5, ORC6, ORM1, ORM2, ORMDL1, ORMDL2, ORMDL3, OS9, OSBP, OSBP2,
OSBPL10, OSBPL11, OSBPL1A, OSBPL2, OSBPL3, OSBPL5, OSBPL6, OSBPL7, OSBPL8, OSBPL9, OSCP1, OSER1, OSGEP, OSGEPL1, OSGIN1, OSGIN2, OSR1, OSR2, OST4, OSTC, OSTCP1, OSTF1, OSTM1, OSTN, OTOA,
OTOAP1, OTOF, OTOP2, OTP, OTUB1, OTUB2, OTUD1, OTUD3, OTUD4, OTUD5, OTUD6B, OTUD7B, OTULIN, OTULINL, OTX1, OTX2-AS1, OVCA2, OVGP1, OVOL1, OVOL2, OXA1L, OXCT1, OXER1, OXGR1, OXLD1,
OXNAD1, OXR1, OXSM, OXSR1, OXTR, P2RX1, P2RX3, P2RX4, P2RX5, P2RX5-TAX1BP3, P2RX6, P2RX6P, P2RX7, P2RY1, P2RY4, P2RY6, P2RY8, P3H1, P3H3, P3H4, P4HA1, P4HA2, P4HA3, P4HB, P4HTM,
PA2G4, PA2G4P4, PAAF1, PABIR1, PABIR2, PABIR3, PABPC1, PABPC1L, PABPC4, PABPC4L, PABPC5, PABPN1, PACRG, PACRGL, PACS1, PACS2, PACSIN1, PACSIN2, PACSIN3, PADI2, PAF1, PAFAH1B1, PAFAH1B2, PAFAH1B3, PAFAH2,
PAGE4, PAGR1, PAH, PAICS, PAIP1, PAIP2, PAIP2B, PAK1, PAK1IP1, PAK2, PAK3, PAK4, PAK5, PAK6-AS1, PALB2, PALD1, PALM2AKAP2, PALM3, PALMD, PALS1, PALS2, PAM, PAM16, PAMR1, PAN2,
PAN3, PAN3-AS1, PANK1, PANK2, PANK3, PANK4, PANX1, PANX2, PAOX, PAPLN, PAPOLA, PAPOLG, PAPPA, PAPSS1, PAPSS2, PAQR3, PAQR4, PAQR5, PAQR7, PAQR8, PAQR9, PARD3, PARD6A, PARD6B, PARD6G,
PARK7, PARL, PARM1, PARN, PARP1, PARP10, PARP11, PARP12, PARP14, PARP15, PARP16, PARP2, PARP3, PARP4, PARP6, PARP8, PARP9, PARPBP, PARS2, PARVA, PASK, PATE2, PATE3, PATJ, PATL1,
PATL2, PATZ1, PAWR, PAX1, PAX2, PAX3, PAX6, PAX6-AS1, PAX7, PAX8, PAX9, PAXBP1, PAXBP1-AS1, PAXIP1, PAXX, PBDC1, PBK, PBLD, PBOV1, PBRM1, PBX1, PBX2, PBX3, PBX4, PBXIP1,
PC, PCAT1, PCAT4, PCBD1, PCBD2, PCBP1, PCBP1-AS1, PCBP2, PCBP3, PCBP4, PCCA, PCCB, PCDH1, PCDH10, PCDH12, PCDH17, PCDH18, PCDH20, PCDH7, PCDH8, PCDH9, PCDHA11, PCDHA12, PCDHA13, PCDHA2,
PCDHA4, PCDHAC1, PCDHAC2, PCDHB1, PCDHB11, PCDHB2, PCDHB4, PCDHB5, PCDHB6, PCDHB7, PCDHB8, PCDHGA10, PCDHGB6, PCDHGB7, PCDHGB8P, PCDHGC3, PCDHGC4, PCED1A, PCF11, PCGF1, PCGF2, PCGF3, PCGF5, PCGF6, PCID2,
PCIF1, PCK1, PCK2, PCLAF, PCLO, PCM1, PCMT1, PCMTD1, PCMTD2, PCNA, PCNA-AS1, PCNAP1, PCNP, PCNT, PCNX1, PCNX2, PCNX3, PCNX4, PCOLCE, PCOLCE2, PCOTH, PCP4, PCP4L1, PCSK1, PCSK1N,
PCSK2, PCSK4, PCSK5, PCSK6, PCSK7, PCSK9, PCTP, PCYOX1, PCYOX1L, PCYT1A, PCYT1B, PCYT2, PDAP1, PDCD10, PDCD11, PDCD2, PDCD2L, PDCD4, PDCD5, PDCD6, PDCD6IP, PDCD7, PDCL, PDCL3, PDE10A,
PDE12, PDE1A, PDE1B, PDE1C, PDE2A, PDE3A, PDE3B, PDE4A, PDE4B, PDE4DIP, PDE5A, PDE6B, PDE6D, PDE6G, PDE7A, PDE8A, PDE8B, PDE9A, PDF, PDGFA, PDGFB, PDGFC, PDGFD, PDGFRA, PDGFRB,
PDGFRL, PDHA1, PDHA2, PDHB, PDHX, PDIA3, PDIA3P1, PDIA4, PDIA5, PDIA6, PDIK1L, PDK1, PDK2, PDK3, PDK4, PDLIM1, PDLIM2, PDLIM3, PDLIM4, PDLIM5, PDLIM7, PDP1, PDP2, PDPK1, PDPN,
PDPR, PDRG1, PDS5A, PDS5B, PDSS1, PDSS2, PDXDC1, PDXDC2P-NPIPB14P, PDXK, PDXP, PDZD11, PDZD2, PDZD4, PDZD7, PDZD8, PDZK1IP1, PEA15, PEAK1, PEAK3, PEAR1, PEBP1, PECAM1, PECR, PEF1, PEG10,
PELI1, PELI2, PELI3, PELO, PELP1, PEMT, PENK, PEPD, PER1, PER2, PERM1, PERP, PES1, PET100, PET117, PEX1, PEX10, PEX11A, PEX11B, PEX11G, PEX12, PEX13, PEX14, PEX16, PEX19,
PEX2, PEX26, PEX3, PEX39, PEX5, PEX5L, PEX6, PEX7, PF4, PF4V1, PFAS, PFDN1, PFDN2, PFDN4, PFDN5, PFKFB2, PFKFB3, PFKFB4, PFKL, PFKM, PFKP, PFN1, PFN2, PFN4, PGAM1,
PGAM2, PGAM5, PGAP1, PGAP2, PGAP3, PGBD1, PGBD2, PGBD4, PGBP, PGC, PGCKA1, PGD, PGGHG, PGGT1B, PGK1, PGK2, PGLS, PGLYRP4, PGM1, PGM2, PGM2L1, PGM3, PGP, PGPEP1, PGPEP1L,
PGR, PGRMC1, PGRMC2, PGS1, PHACTR2, PHACTR4, PHAF1, PHAX, PHB1, PHB2, PHC1, PHC2, PHC3, PHETA1, PHF1, PHF10, PHF11, PHF12, PHF13, PHF14, PHF19, PHF2, PHF20, PHF20L1, PHF21A,
PHF21B, PHF23, PHF24, PHF2P1, PHF5A, PHF6, PHF7, PHF8, PHGDH, PHIP, PHKA1, PHKA2, PHKB, PHKG2, PHLDA1, PHLDA2, PHLDA3, PHLDB1, PHLDB3, PHLPP1, PHLPP2, PHOSPHO1, PHOSPHO2, PHOSPHO2-KLHL23, PHOX2A,
PHPT1, PHRF1, PHTF1, PHTF2, PHYH, PHYHD1, PHYHIP, PHYHIPL, PHYKPL, PI15, PI16, PI4K2A, PI4K2B, PI4KA, PI4KB, PIANP, PIAS1, PIAS2, PIAS3, PIAS4, PIBF1, PICALM, PICK1, PICSAR, PID1,
PIDD1, PIERCE1, PIEZO2, PIF1, PIGA, PIGB, PIGC, PIGF, PIGG, PIGH, PIGK, PIGL, PIGM, PIGN, PIGO, PIGP, PIGQ, PIGS, PIGT, PIGU, PIGV, PIGW, PIGX, PIGY, PIGZ,
PIH1D1, PIH1D2, PIK3AP1, PIK3C2B, PIK3C3, PIK3CA, PIK3CD, PIK3CD-AS1, PIK3CG, PIK3IP1, PIK3R1, PIK3R2, PIK3R3, PIK3R4, PIKFYVE, PILRA, PILRB, PIM1, PIM2, PIM3, PIMREG, PIN1, PIN4, PINK1, PINX1,
PIP, PIP4K2A, PIP4K2B, PIP4K2C, PIP5K1A, PIP5K1B, PIP5K1C, PIP5KL1, PIPOX, PIR, PIR-FIGF, PISD, PITHD1, PITPNA, PITPNB, PITPNC1, PITPNM1, PITPNM2, PITPNM3, PITRM1, PITX1, PITX3, PJA1, PJA2, PJVK,
PKD2, PKD2L2, PKDCC, PKHD1L1, PKIA, PKIB, PKIG, PKLR, PKM, PKMYT1, PKN1, PKN2, PKN3, PKNOX1, PKNOX2, PKP1, PKP2, PKP3, PKP4, PLA2G12A, PLA2G12B, PLA2G15, PLA2G1B, PLA2G2F, PLA2G3,
PLA2G4A, PLA2G4B, PLA2G4C, PLA2G4F, PLA2G6, PLA2G7, PLA2R1, PLAA, PLAAT1, PLAAT3, PLAAT5, PLAC4, PLAC8, PLAC8L1, PLAG1, PLAGL1, PLAGL2, PLAU, PLAUR, PLBD1, PLBD2, PLCB1, PLCB2, PLCB3, PLCB4,
PLCD1, PLCD3, PLCG1, PLCG2, PLCL1, PLCL2, PLCXD1, PLCXD2, PLCXD3, PLD1, PLD2, PLD3, PLD5, PLD6, PLEC, PLEK2, PLEKHA1, PLEKHA2, PLEKHA3, PLEKHA4, PLEKHA5, PLEKHA6, PLEKHA7, PLEKHA8, PLEKHA8P1,
PLEKHB1, PLEKHB2, PLEKHD1, PLEKHF1, PLEKHF2, PLEKHG2, PLEKHG3, PLEKHG4, PLEKHG4B, PLEKHG5, PLEKHG6, PLEKHG7, PLEKHH1, PLEKHH2, PLEKHH3, PLEKHJ1, PLEKHM1P1, PLEKHM2, PLEKHM3, PLEKHN1, PLEKHO1, PLEKHO2, PLGRKT, PLIN2, PLIN3,
PLIN4, PLIN5, PLK1, PLK2, PLK3, PLK4, PLK5, PLLP, PLOD1, PLOD2, PLOD3, PLP2, PLPP1, PLPP2, PLPP3, PLPP4, PLPP5, PLPP6, PLPP7, PLPPR1, PLPPR2, PLPPR3, PLPPR4, PLPPR5, PLRG1,
PLS1, PLS3, PLSCR1, PLSCR2, PLSCR3, PLSCR4, PLTP, PLXDC1, PLXDC2, PLXNA2, PLXNA3, PLXNA4, PLXNB1, PLXNB2, PLXNB3, PLXNC1, PLXND1, PM20D1, PM20D2, PMAIP1, PMEL, PMEPA1, PMF1, PMF1-BGLAP, PML,
PMM1, PMM2, PMPCA, PMPCB, PMS1, PMS2, PMS2P1, PMS2P3, PMS2P4, PMS2P5, PMVK, PNCK, PNISR, PNKD, PNKP, PNMA1, PNMA2, PNMA3, PNMA5, PNMA8A, PNMA8B, PNMT, PNN, PNO1, PNP,
PNPLA1, PNPLA2, PNPLA3, PNPLA4, PNPLA5, PNPLA6, PNPLA7, PNPLA8, PNPO, PNPT1, PNRC1, PNRC2, POC1A, POC1B, POC1B-GALNT4, POC5, PODN, PODNL1, PODXL, PODXL2, POFUT1, POFUT2, POFUT3, POFUT4, POGK,
POGLUT1, POGLUT2, POGLUT3, POGZ, POLA1, POLA2, POLB, POLD1, POLD2, POLD3, POLD4, POLDIP2, POLDIP3, POLE, POLE2, POLE3, POLE4, POLG, POLG2, POLH, POLI, POLK, POLL, POLM, POLQ,
POLR1A, POLR1B, POLR1C, POLR1D, POLR1E, POLR1G, POLR2A, POLR2B, POLR2C, POLR2D, POLR2E, POLR2F, POLR2G, POLR2H, POLR2I, POLR2J, POLR2J3, POLR2J4, POLR2K, POLR2L, POLR2M, POLR3A, POLR3B, POLR3C, POLR3D,
POLR3E, POLR3F, POLR3G, POLR3GL, POLR3H, POLR3K, POLRMT, POM121, POM121C, POM121L2, POMC, POMGNT1, POMGNT2, POMK, POMP, POMT1, POMT2, POMZP3, PON2, POP1, POP4, POP5, POP7, POR, PORCN,
POT1, POU2AF3, POU2F1, POU2F2, POU3F1, POU3F2, POU3F3, POU3F4, POU4F1, POU4F2, POU4F3, POU5F1B, POU5F1P3, POU6F1, POU6F2, PP12613, PP14571, PP2D1, PPA1, PPA2, PPAN, PPAN-P2RY11, PPARA, PPARD, PPARGC1A,
PPARGC1B, PPAT, PPBP, PPBPP2, PPCDC, PPCS, PPDPF, PPFIA1, PPFIA2, PPFIA3, PPFIBP1, PPFIBP2, PPHLN1, PPIA, PPIB, PPIC, PPID, PPIE, PPIEL, PPIF, PPIG, PPIH, PPIL1, PPIL2, PPIL3,
PPIL4, PPIL6, PPL, PPM1A, PPM1B, PPM1D, PPM1E, PPM1F, PPM1G, PPM1H, PPM1J, PPM1K, PPM1L, PPM1M, PPM1N, PPME1, PPOX, PPP1CA, PPP1CB, PPP1CC, PPP1R12A, PPP1R12B, PPP1R12C, PPP1R13B, PPP1R13L,
PPP1R14A, PPP1R14B, PPP1R14C, PPP1R14D, PPP1R15A, PPP1R15B, PPP1R16A, PPP1R16B, PPP1R1A, PPP1R1B, PPP1R1C, PPP1R2, PPP1R21, PPP1R26, PPP1R27, PPP1R35, PPP1R37, PPP1R3B, PPP1R3D, PPP1R3E, PPP1R3F, PPP1R3G, PPP1R42, PPP1R7, PPP1R8,
PPP1R9A, PPP1R9B, PPP2CA, PPP2CB, PPP2R1A, PPP2R1B, PPP2R2A, PPP2R2C, PPP2R3A, PPP2R3B, PPP2R3C, PPP2R5A, PPP2R5B, PPP2R5C, PPP2R5D, PPP2R5E, PPP3CA, PPP3CA-DT, PPP3CB, PPP3CC, PPP3R1, PPP4C, PPP4R1, PPP4R1L, PPP4R2,
PPP4R4, PPP5C, PPP6C, PPP6R1, PPP6R2, PPP6R3, PPRC1, PPT1, PPTC7, PPWD1, PPY, PQBP1, PRAC1, PRAC2, PRADC1, PRAF2, PRAM1, PRB3, PRC1, PRCC, PRCD, PRCP, PRDM1, PRDM10, PRDM10-DT,
PRDM11, PRDM12, PRDM14, PRDM15, PRDM4, PRDM5, PRDM6, PRDM7, PRDM8, PRDX1, PRDX2, PRDX3, PRDX4, PRDX5, PRDX6, PREB, PRECSIT, PRELID1, PRELID2, PRELP, PREP, PREPL, PREX1, PREX2, PRF1,
PRG2, PRG3, PRH1-PRR4, PRICKLE1, PRICKLE2, PRICKLE3, PRICKLE4, PRIM1, PRIM2, PRIMA1, PRIMPOL, PRKAA1, PRKAA2, PRKAB1, PRKAB2, PRKACA, PRKACB, PRKACG, PRKAG1, PRKAG2, PRKAR1A, PRKAR1B, PRKAR2A, PRKAR2B, PRKCA,
PRKCB, PRKCD, PRKCE, PRKCG, PRKN, PRMT2IP, PRORP, PRXL2A, PRXL2B, PRXL2C, PSMA3-AS1, PSME3IP1, PTPA, PUDP, PUM3, PVALEF, QNG1, QTGAL, QTMAN, RAB5IF, RACK1, RADX, RAMAC, RBIS, REDIC1,
RELCH, RESF1, RETREG1, RETREG2, RETREG3, REX1BD, RIDA, RIGI, RIMOC1, RIOX1, RIOX2, RIPOR1, RIPOR2, RIPOR3, RLIG1, RMC1, RMP64, RNF32-DT, RPP38-DT, RTL10, RTL6, RTL8A, RTL8B, RTL8C, RTRAF,
RUBCN, RUBCNL, RUMY1, RUMY2, RUMY4, RUSF1, S1PR3, SACK1A, SACK1B, SACK1C, SACK1D, SACK1E, SACK1F, SACK1G, SACK1H, SAMTOR, SANBR, SAXO4, SAXO6, SELENOH, SELENOI, SGF29, SHFL, SHISAL2A, SHISAL2B,
SHLD1, SHLD2, SHTN1, SINHCAF, SIRAL1, SIRAL2, SLC33A2, SLC49A3, SLC49A4, SLC60A1, SLC60A2, SLC61A1, SLC66A1, SLC66A1LP, SLC66A2, SLC66A3, SLC67A2, SLC71A1, SLC71A2, SLC71A3P, SLC75A1, SLC9A3-OT1, SLEAR, SLF1, SLF2,
SLIRP-OT1, SLX9, SMIM26, SMIM29, SMIM45, SNHG28, SNHG29, SNHG32, SNU13, SPACA9, SPATA31F2P, SPATA31G1, SPEN-AS1, SPINDOC, SPMIP2, SPMIP3, SPMIP4, SPMIP5, SPOUT1, SPRING1, STEEP1, STMP1, STN1, STPG3, STPG4,
STUM, SVBP, TAFA2, TAFA4, TAFA5, TAMALIN, TASOR, TASOR2, TEDC1, TEDC2, TEKTL1, TENT2, TENT4A, TENT4B, TENT5A, TENT5B, TENT5C, TENT5D, TEPSIN, TESMIN, TEX55, TIMCC, TIMM29, TLCD3A, TLCD3B,
TLE5, TLNRD1, TMEM121B, TMEM131L, TMEM132E-DT, TMEM250, TMEM266, TMEM267, TMEM268, TMEM272, TMEM273, TMEM277P, TMEM94, TMT1A, TMT1B, TNFRSF10A-DT, TOGARAM1, TOGARAM2, TOP6BL, TRAPPC14, TRIR, TRMO, TSLIG2, TSLIG3A, TSLIG3B,
TSLIG3C, TSPOAP1, TWNK, UQCC6, USF3, UTP25, UTP4, VCF1, VCF2, VIRMA, VMA22, VPS26C, VPS35L, VPS50, VSIR, VXN, WASHC2A, WASHC2C, WASHC3, WASHC4, WASHC5, WDCP, WDR97, WHRN, XTBD1,
YJU2, YJU2B, YWHAH-AS1, ZBED11, ZBED8L, ZC3H11D, ZFTA, ZFTRAF1, ZNF22-AS1, ZNF473CR, ZNF875, ZNG1A, ZNG1B, ZNG1C, ZNG1E

Set: SAP30
Sin3A-associated protein, 30kDa. Histone acetylation plays a key role in the regulation of eukaryotic gene expression. Histone acetylation and deacetylation are catalyzed by multisubunit complexes. The protein encoded by this gene is a component of the histone deacetylase complex, which includes SIN3, SAP18, HDAC1, HDAC2, RbAp46, RbAp48, and other polypeptides. This complex is active in deacetylating core histone octamers, but inactive in deacetylating nucleosomal histones. A pseudogene of this gene is located on chromosome 3. [provided by RefSeq, Jul 2008] (NCBI Entrez Gene Database, 8819)
Link: http://www.ncbi.nlm.nih.gov/gene/8819
